Phenotype: abnormal hypodermis morphology
Species: Mus musculus
Database: Mouse Genome Informatics, Mammalian Phenotype annotations of single-gene genotypes
Description: any structural anomaly of the irregular layer of loose connective tissue containing fibroblasts, adipose cells, and macrophages, that is immediately deep to the skin and superficial to the deep fascia; usually consisting primarily of a fatty layer and may also include a muscle layer and/or a fibrous layer, or it may occur as a membranous layer only, being nearly devoid of fat; it contains skin ligaments extending between the dermis and deep fascia, cutaneous nerves, and superficial vessels, with terminal branches passing into the skin layers
Identifier: MP:0003705
Synonyms: abnormal stratum subcutaneum morphology; abnormal subcutaneous tissue morphology; abnormal subcutis morphology; abnormal superficial fascia morphology; abnormal tela subcutanea morphology
Parent terms: is a abnormal skin adnexa morphology
Child terms with annotated genes: thin hypodermis (4); thick hypodermis (3); abnormal hypodermis fat layer morphology (126); abnormal hypodermis muscle layer morphology (4); subcutaneous edema (47)

Genes whose perturbation gives this phenotype (6):
- Gnas (GNAS complex locus): Gnas<tm1Gwa>/Gnas<+> PMID:21747923
- Alo2: Alo2/Alo2 PMID:15854131; Alo2/Alo2<+> PMID:15854131
- Dse (dermatan sulfate epimerase): Dse<tm1Mmac>/Dse<tm1Mmac> PMID:19687302
- Col5a2 (collagen, type V, alpha 2): Col5a2<tm1Rmz>/Col5a2<tm1Rmz> PMID:7704020
- Fbn1 (fibrillin 1): Fbn1<Tsk>/Fbn1<+> PMID:176891; Fbn1<Tsk>/Fbn1<+> PMID:4048170
- Efemp2 (epidermal growth factor-containing fibulin-like extracellular matrix protein 2): Efemp2<tm1Dgen>/Efemp2<tm1Dgen> PMID:16478991

Further genes annotated to more specific terms (178):
Acacb, Actn4, Adamts17, Adamts3, Agpat2, Akt1, Aktip, Aldh18a1, Alkal2, Angptl2, Ap1s2, Arhgap1, Arhgap31, Arhgap5, Arid2, Arv1, Atg16l1, Atm, Atp11a, B4galt1, B9d2, ba, Bag3, Baiap2, Bmal1,
Brca1, Brd2, Bscl2, Bub1b, C1qtnf1, Casz1, Cav1, Cbs, Cby1, Ccdc3, Ccdc92, Cdkal1, Cfap53, Chd2, Chtop, Cidec, Cirsr, Cisd2, Cnot3, Cnot6l, Col4a2, Col5a3, Coro1c, Crim1, Csf2,
Cyfip2, Dgat2, Dguok, Dhcr24, Dsg3, Dsg4, Ebf1, Efemp1, Ehbp1l1, Ercc1, Ewsr1, Fabp5, Fgfr2, Fmo5, Gabbr1, Gatm, Gcgr, Gip, Gm5544, Gucy2c, H13, Hat1, Hells, Hmgxb3, Hnf1a,
Hr, Hsd11b1, Igf2bp2, Ikbkg, Ins2, Insig1, Itprid2, Kcnj11, Kifbp, Kl, Krt71, Lbr, Lef1, Lepr, Leprot, Lipa, Lipe, Lmna, Lncpint, Lpo, Ltap1, Lypd3, Lztfl1, Maf1, Mapk8,
Mbd5, Mcoln1, Mir378a, Morc2a, Mpv17, Mpzl3, Mtfmt, Mybphl, Myo9a, Ninj2, Npat, Nsun2, Osmr, Pbx1, Pcbp2, Pdyn, Pdzk1, Pgf, Phf2, Pik3r1, Pkp1, Plin1, Plin2, Pnliprp1, Pnpla7,
Polb, Polg, Pon3, Pou3f2, Ppard, Pparg, Prlh, Prmt3, Prmt7, Psmb10, Psph, Ptpn11, Pycr2, Rassf9, Rln3, Rpgrip1l, Rps9, Samd4, Scn3b, Serpine1, Sertad2, Setd5, Sh3kbp1, Sh3pxd2a, Sh3pxd2b,
Sik3, Sirt6, Sirt7, Slc13a4, Slc20a2, Smg9, Smtn, Snrk, Sqstm1, Sra1, Ssr2, Steap4, Stim1, Tent5c, Terf2ip, Tgfb1, Tk2, Traf6, Trim45, Trp53, Trpv1, Tulp4, Twist2, Unk, Xpnpep1,
Zfp36, Zfp469, Zmpste24
